Kdelr2
Mus musculus, miEAA, miRTarBase mature

microRNAs (3):
- mmu-miR-17-5p
- mmu-miR-362-5p
- mmu-miR-26a-5p
